# Acute Motor Axonal Neuropathy

Organism: Homo sapiens
Source: Harmonizome dataset DisGeNET Gene-Disease Associations
Set type: disease
Association: gene-disease associations curated from genetic association studies
Measurement: genetic association by data aggregation from genome-wide association and other genetic association studies

Genes (13):
- CST3 (cystatin C)
- CXCL13 (C-X-C motif chemokine ligand 13)
- HP (haptoglobin)
- HSPA4 (heat shock protein family A (Hsp70) member 4)
- IL17D (interleukin 17D)
- IL27 (interleukin 27)
- MYDGF (myeloid derived growth factor)
- NOD1 (nucleotide binding oligomerization domain containing 1)
- NOD2 (nucleotide binding oligomerization domain containing 2)
- TLR4 (toll like receptor 4)
- TNF (tumor necrosis factor)
- TNFRSF1A (TNF receptor superfamily member 1A)
- TNFRSF1B (TNF receptor superfamily member 1B)

Link: https://www.disgenet.org/browser/0/1/0/C3890941
